Gene list: deletion
Species: Homo sapiens
Database: Harmonizome dataset GeneRIF Biological Term Annotations
Set type: biological term
Association: gene-biological term associations from literature-supported statements describing functions of genes
Measurement: association by literature curation

Genes (1252):
GCC2 TP53 LAMB3 DAZ2 FHIT GPR143 ATXN7L3B CPOX NRF1 CD63 HPS6 SERPINC1 TPM2 RAPSN ALDH18A1 ADRB2 PSPHP1 UCHL1 GSTP1 CASP8AP2 RNASE1 ASAH1 FGF10 HSPA1A FAM120C
MT-CO2 HOXD10 LZTS2 PLCD4 HIC2 NCF1C CYP27A1 PDHX GSTM2 OGT PGR ADAMTS13 RAD17 NUP214 ATR ADRB1 PARK7 GGCX DRD4 TREX2 CREBL2 BBS10 CHIC2 DYSF C7
EGR1 MDM2 LPL CDK5RAP2 CSF3R AKT1 TRAF3IP2 SOX2 NTRK2 NIPBL NPHP1 DAZL CHRNA7 C4A ENPP7 BTK HMOX1 COL1A1 NMNAT1 CNDP2 CDKN1B BACE1 TBX5 BCL2A1 MYB
SIM1 AGER NDN LIPE PRL GDAP1 PRSS12 RYR1 FOXC2 VDR ELOVL4 TBX1 PDCD10 PAX9 OCA2 ITGB4 TERF1 CEBPB POMP CXCL8 RPL35A LCE3B GNAS ESR2 IRF3
TMPRSS2 TLR3 ABCG2 CHRFAM7A PUF60 RHD UGT1A1 COQ2 FASLG COL4A4 CDC73 GSTA1 MFN2 LCE3C EDN3 CDSN SMAD2 GNAL TPP1 ENG LRP1B ENAM ATP1A2 BCL11A OGG1
F13A1 MEF2A ARL4A PPP2CA E2F1 FXN HLA-G MEF2C PRKAR1A ZIC2 GK DSPP GJB6 GSTT1 HTR3B VHL RHOF RUNX1T1 FHL1 DNM2 RBFOX3 APC CFH CLRN1 F2
TNFRSF13C KCND3 CX3CR1 HCN4 ERG PCBP2 S100A4 STX11 SNCB PFKFB3 STUB1 HDAC4 BRCA1 DMD JAG1 TRPM8 EFHC1 DIRAS3 GJA1 DDR2 STS SALL1 IRF5 LIPH METAP1
JARID2 FGFR1 SULT1E1 GSTM1 APOBEC3C CASK ANOS1 CLPP DBT GTF2I SHOX ARNT AMPD3 ELANE HP LDLRAP1 TRIM22 PHF8 MIP ZEB2 PISRT1 HRH4 SRSF1 NAGLU ATL1
MC4R ROBO3 PPBP LINC01587 AAGAB TNFAIP3 PDGFRA CENPU LTF REX1BD HNRNPL ANXA3 AR SLC12A1 FMR1 GNRH1 TNFRSF10B PPEF1 AGL LAMA2 AFF2 SLC6A8 TMEM38B IFNA2 MAP2K4
ERBB2 CD83 PSMD10 NFIA TH RTN4 GRIN2B DLX5 SPHK1 RDH5 CHD1 PRDM12 ANK1 SLC37A4 NEFM BRINP1 ATP7A CDKN2A PML DPYSL2 PALB2 HNF1A ETS1 FCGR3B FLOT2
PPP2R2A BST2 STAT5A STAT3 YARS1 NRXN1 POT1 PTPN18 CREBBP CLCN1 GCH1 CTNNB1 TNXA HOXA13 TAFAZZIN FCN3 MUSK DSG4 AUH ARHGAP4 PCSK9 TTPA TRAF3 ING4 ATP8B1
SULT1A1 ZIC4 NYX MSX1 UGT2B17 CNTN2 NEWENTRY GRIK4 GSK3B ABCC6 HDAC2 DVL1P1 BSND DDX39A KLRC2 SLC18A1 MCOLN1 GHRL LHX3 IGBP1 ATP7B ARID1A PRDM16 IGL HSPB1
ST14 OTX1 CFI RB1 OAT MGMT TPM3 TCIRG1 PKP2 POLG ITK SFTPB FRMD7 MIR16-1 HYCC1 NCF2 TCOF1 ARPP21 PTH CHD2 COL7A1 FBXW7 BRK1 TNIP2 SEL1L
TWIST1 USH2A CCND1 ITGA2B EP300 NASP CLCN4 CXCR4 FRS2 FLVCR2 GLI2 ERCC6 FYN IRF4 NFE2L2 CCSER1 EDNRB GATA3 APTX PNRC1 CD24 JUN ACD CSH1 APOBEC3G
TGM6 NR1H3 CBS RBL1 ALDOB MAPT CDH1 P2RY12 MSH2 KLK3 ACHE EPCAM RUNX1 FOXP2 SOX5 MTM1 HADHA NFKB1 HES6 WNK3 HAX1 EDNRA DPH6 SLC34A3 PITX2
TNFSF10 POLH APOBEC3A MDM4 PRDM1 COL4A5 CANX HNF1B PPARGC1A PCDH19 NOX4 DOCK4 TP63 NF2 HCCS RAG1 NKX2-1 CD226 KMT2A TM4SF20 PHLPP1 SCN2A CDKN2C SPG11 SLC2A3
CD320 SLC5A5 PSEN1 SLC4A11 CD40 CTSS RRAS GOLM1 GRM5 APOA1 GUCY2D TUSC3 FDPS SOX3 FGF21 TSPY1 DUP22Q11.2 AXL DES CXXC5 DHFR WFS1 GP1BA GCM2 KIR2DS5
TMEM70 DICER1 LRP5 CLCNKB RNF41 ATOH7 CHEK1 GABRA4 GRN ITGA6 KRT17 DUOX2 IL19 CRHR1 TYMS CDKL5 GBE1 NR4A2 F9 SCN9A TNFRSF1B ZBTB24 CYP2A6 FLNA GATA2
PROS1 ADAR FGA POP7 ABCB11 NTRK1 KCNIP2 PRPH2 LPIN2 UIMC1 H4C16 SACS FLI1 CAMK2A DCDC2 MPG CSMD1 ERBIN SPRY2 ATP2A2 NDP ELAVL4 NAIP PCBP1 FAT1
WNT10B SCARB1 SLC45A2 FADD SCN5A MT-CO3 PITX1 HFE LDLR TRIM32 BMP2 SOCS1 GPC5 SAG WAS GLI1 PRKAB1 SAMSN1 RFXANK SMPD1 GAA KLF4 LILRA3 FHL2 ITPR1
F8 COL6A2 CETP ATPAF2 LIPN PRKRA DLX6 CSF2RA CDKN2B-AS1 INS SLC4A1 BCL2 TOR1A GRIN1 SOCS3 RBFOX1 NRP2 MIR15A JBS ZAP70 NQO1 TERC PRG4 SPAST HAT1
SLC9A6 CYP2D6 ING2 CRYBA1 BCKDHA GOT1 ARX FBN1 GALNS IDS MIR145 RAC1 SLC7A9 NOTCH1 FKBP5 CTSL GALT TNRC6C NOP53 NF1 MBD5 TNXB CAV1 AP3B1 AIP
MGP FADS2 HGF SLC2A1 DCLRE1C UBD SHANK3 NOX1 GDF15 CAV3 CRHBP SARAF HMGCL ABCA3 PSG11 CNTN4 APBB1 VPS33B F12 LMNA ERCC2 SET TRIM28 ZIC5 TINF2
KCNQ1 BCS1L HLA-DRB5 FOXF1 MMP14 ABCA4 EIF3C PRPF8 SH2D1A TERF2 GRK1 TP73 FKTN SLC3A1 PRPF31 PIK3CA ITGB8 TGFB1 APEX1 SUMF1 DPY19L2 MEG3 RBBP8 EGFR SLC17A5
SLC38A5 HGD NCOR1 INSR CTNS MFRP GAMT ATXN3 RAD21 RUNX2 KRT6A KAT2A AURKA MST1R COL9A3 CFHR2 HLA-DRB1 CHD5 PTCHD1 STAG3 MLPH GCNT2 NEB CYP4V2 NDE1
CFLAR FGFR2 ATP2C1 PMS2 ANXA2 FOXC1 LRP6 IDH1 MYC FAM20C BCAP31 CASP8 TNNI3 SRGAP3 CR2 PCDH15 MPZ IL13RA2 BST1 KCNH2 AGPAT2 DMBT1 RYR2 KIF21A IGHV4-39
SGCG MIR146A TAL1 MT-CO1 CYBA PVT1 CLN3 PTCH1 FOXL2 CACNA2D3 TYRP1 RELA ERCC1 WWOX BMPR1A PLA2G6 POLN GLA GNA11 GSTO1 MERTK WNK1 ADRA2B OSTM1 JUP
CYP2C9 CXCL12 ABCD1 FRAS1 RGMA CCL2 REL AVPR2 RUMY1 MTOR ATG5 SCN1A CYP1B1 NLRP10 APOB LMX1B MME NOTCH3 CCNA1 CALCA ADARB1 ALS2 KLB PRAME C5
SP1 UGT2B10 SGCE TNP1 TNFRSF11B AJAP1 KANSL1 RPS26 PER3 ZDHHC8 KRT16 KIR3DS1 TRPC6 TGM2 PTK2B PCDHA1 ERLIN2 TNNT2 MEOX1 EPB41L3 RPS2 POLD1 EDA RABGAP1L CRYAB
SDHB CYP27B1 RHCE ATXN1 KCNA1 RETN STAR TPRN TPO MYBPC2 TRPM1 TTBK2 DDOST DUSP1 CD99 CFHR5 NDUFS4 OXCT1 OPHN1 TCF4 MYCN TRPS1 EMD SDHD NKX3-1
CASR RHO LAMP2 FOXO1 GSTM3 CC2D1A CRLF2 CACNA1C ABCB1 CUL7 IL12A SNCA BCL6 RAB27A BCHE BMP4 MECP2 PIK3C3 FANCA GHR PKD1 MTAP TNF IFNGR1 MIR34A
F11 WDR5 PLCB1 MYBPC3 SYCP3 TAP1 TAT CLCN7 ARSA ZFHX3 CFHR3 PAH MLH1 ACVR1B SPG7 GH1 APP CBL MAGI2 NR1H2 RPGR SOST CSNK2A1 PI4KA HR
SLX4IP AMER1 PTPN6 TNFRSF10A STK32B ROCK1 NANOG VPS13B PRKN AMELX ZNF425 TRPC3 HOXD13 IRGM THBS1 UBE3A ATP6V1B1 BMPR2 BRCA2 HLA-A RET TRIM37 VLDLR CHD7 VEGFA
IL23A ETV6 DAZ4 EVC ADM KCNQ4 EIF3A FOXO3 SCRIB MAMLD1 CAPN3 CSF2RB SMIM1 HDAC1 FGFRL1 WDR62 TERT NPAS3 SAMHD1 CAMKMT SLC22A2 XPA APOBEC3B PTEN EN2
NAT2 SHPK TERF2IP IHH TNFRSF10C HBB KLF6 CLN8 DDC VCX3A SERPING1 CPT2 PLP1 MAOA UBC TRPM3 ACAT1 PTPRD CHRNE CSTF1 CRYBG1 MBNL1 ORAI1 XPO1 SHANK1
EMSY WNK2 MED1 KRT4 DEL22Q11.2 PTPN2 IL22RA1 CD55 DEL9P WT1 ADRA2C GAN FTSJ1 OPA1 RCN1 MAP3K7 KLF5 CYP7A1 APOE MAP1S MIEF2 HBE1 GJB1 CTSH ADAMTS1
GP1BB ZIC1 MEFV SLC25A13 ERBB4 DUSP16 ANKRD11 DIABLO FA2H CX3CL1 POU4F3 CTSC HPRT1 BID FMO3 AZF1 HLA-C POLQ TGM1 HMGA2 CACNA1A CEP290 MMP9 CYB5R3 L3MBTL4
CACNA1D MYT1L KCNQ2 KLK4 SNRPN DYNC1I1 DOCK8 NOTCH4 KRIT1 A2M HNRNPA1 CSF2 BCL7A INSIG2 LMO2 BARD1 NUMB ESR1 DAZ1 TCL1A CYP1A1 NAV3 CDC34 RAD54L FIP1L1
FOXM1 IGH HDAC6 BCL2L11 DMP1 CYP21A2 ALX4 GCK CHRNA3 PIK3CB F7 NBN COL4A3 PTPN5 PAX5 AQP2 ADGRV1 RFXAP WDR72 ATMIN EHMT1 SNORD115-1 ALOX5 RTEL1 ERBB3
FCGR2B SLC12A3 SF3B1 MYOC PRSS3P2 CDY1 MTHFR SLC26A4 CD1D TMEM8B MOSPD3 MYO5A CYP21A1P IFNB1 CALR KCNC2 MAD2L1 SLC1A1 HMX1 FH HBA2 LRTOMT ETFDH ABCB6 GNPTAB
AP4E1 ABCC1 CLEC4M BSX BMP6 CYP17A1 CNGB1 CYLD ACE GNAT2 PARD3 MNX1 FGG RUNX3 BOLL SLC11A1 GPIHBP1 SMAD4 HMOX2 GSDME CHEK2 SLC26A3 AMY2A IKBKB DPY30
SLC6A4 BNIP3 PITX3 WNT5A FBXO32 BCL2L14 MAP3K14 G6PD PAX2 PREPL COL17A1 ICAM4 KAT2B EYA1 SLC5A7 G6PC1 GNAQ COL2A1 F5 ATP6V0A4 ANXA10 AMACR BFSP2 PTPRJ GSTT2B
DFFB AHRR SLC22A5 MAOB GLI3 SHANK2 COLQ COL11A2 KCNQ1OT1 DAXX SPATA12 HMBS STIM1 CYBB KIF5A SMARCB1 CUBN LAMC1 BBC3 GNS NPM1 COL18A1 VAMP7 CD40LG EVC2
MBP NR0B1 TMLHE BCOR KIR2DS2 NHS ABCA1 NRGN COMT ELK1 CTCF CD38 LIG4 IL1RN MACROD2 SMN1 RXFP1 EXT1 CRKL LCP2 CFTR MAPKAPK2 CDKN1C SATB2 IL2
NFKBIA APOA5 CCR5 MAGT1 PROP1 MYH11 GALC THAP1 MEN1 RPS17 ABL1 IKBKG ADAM23 CDH13 NSD1 GFAP MAD1L1 CLASP2 AFG3L2 OFD1 MTUS1 XK ALPL HBA1 KIT
AMBN SMAD3 SERPINA2 GLRA1 GJB2 PAX6 VSNL1 NPR1 OPTN RS1 CRYAA LRP1 PDGFRB UGT1A6 SOX10 CDKN1A TSHR LPAR6 NDUFS1 BAX PYCR1 HLA-E COL6A1 RECQL4 LRMDA
SLC35C1 LIMK1 CCM2 CHM CCN1 HMGCS2 TSC1 CP EXT2 BIN1 CLU SLC40A1 CRBN CFHR1 EPB41 PKLR PMP22 PHOX2B SOD1 LGI1 CYP19A1 ATM SPINK1 HBS1L RPS14
F10 SERPINA7 SNAI2 CDC25B FLCN TSC2 YWHAE NCBP2 VWF HBD FUT1 LPIN1 DDX39B STK11 TENM1 RPL5 SLC20A2 MRTFA BIRC5 PRLR FLT3 TRAPPC2 RPP25 SMN2 MYH9
NEDD4 DLC1 RARA JAK2 IL10 PTPN11 PPT1 WRN SDHC SKI PINK1 POLE PPP1R3A MFN1 CDKN2B EPHB4 GNPTG EDAR FERMT1 MIR219A2 BRAF MCL1 RCC1 P2RY2 MIR199B
DPYD CYP11B1 ATRX CHRNA5 PRODH TOP2A FOXP3 FSHMD1A MET BCR FGB ABCB4 ROR2 SLC34A1 DHRS4 MMAA LSAMP DRD2 IKZF1 PARP1 TRPV1 PRNP IL7 CACNA2D4 TENT5C
RPS19 GRIK3
